Phenotype: abnormal mitophagy
Species: Mus musculus
Database: Mouse Genome Informatics, Mammalian Phenotype annotations of single-gene genotypes
Description: any anomaly in the autophagic process in which mitochondria are delivered to the vacuole and degraded in response to changing cellular conditions
Identifier: MP:0014046
Synonyms: abnormal mitochondrial autophagy; abnormal mitochondrion autophagy
Parent terms: is a abnormal autophagy

Genes whose perturbation gives this phenotype (13):
- Lamp2 (lysosomal-associated membrane protein 2): Lamp2<tm1Psa>/Lamp2<tm1Psa> PMID:28526246
- Cdk5rap1 (CDK5 regulatory subunit associated protein 1): Cdk5rap1<tm1.2Tomik>/Cdk5rap1<tm1.2Tomik> PMID:25738458
- Usp30 (ubiquitin specific peptidase 30): Usp30<tm1.1Tac>/Usp30<tm1.1Tac> PMID:32142684
- Opa1 (OPA1, mitochondrial dynamin like GTPase): Opa1<tm1.1Geno>/Opa1<+> PMID:23250881
- Atp5if1 (ATP synthase inhibitory factor subunit 1): Atp5if1<em1Jpy>/Atp5if1<em1Jpy> PMID:34221868
- Ido1 (indoleamine 2,3-dioxygenase 1): Ido1<tm1Alm>/Ido1<tm1Alm> PMID:30478397
- Pten (phosphatase and tensin homolog): Pten<tm1.1Yxy>/Pten<tm1.1Yxy> PMID:29969932
- Prkn (parkin RBR E3 ubiquitin protein ligase): Prkn<tm1Shn>/Prkn<tm1Shn> PMID:23152496
- Pla2g6 (phospholipase A2, group VI): Pla2g6<tm1.1Hlw>/Pla2g6<tm1.1Hlw> PMID:30088174
- Trp53inp1 (transformation related protein 53 inducible nuclear protein 1): Trp53inp1<tm1Acar>/Trp53inp1<tm1Acar> PMID:25828351
- Bnip3l (BCL2/adenovirus E1B interacting protein 3-like): Bnip3l<tm1Ney>/Bnip3l<tm1Ney> PMID:18048346
- Bloc1s1 (biogenesis of lysosomal organelles complex-1, subunit 1): Bloc1s1<tm1a(EUCOMM)Hmgu>/Bloc1s1<tm1a(EUCOMM)Hmgu> PMID:24356961
- Lhx8 (LIM homeobox protein 8): Lhx8<tm1Lmgd>/Lhx8<tm1Lmgd> PMID:29329412
